autosomal dominant intellectual developmental disorder 57
Homo sapiens, Rat Genome Database disease ontology annotations

An autosomal dominant intellectual developmental disorder that has material basis in heterozygous mutation in the TLK2 gene on chromosome 17q23.

Identifier: DOID:0061031
Synonyms: autosomal dominant mental retardation 57; INTELLECTUAL DISABILITY, AUTOSOMAL DOMINANT 57; MRD57
Parent terms: is a autosomal dominant intellectual developmental disorder
Evidence codes: IAGP association of genotype and phenotype

Genes annotated directly (2):
- AUTS2 (activator of transcription and developmental regulator AUTS2): IAGP from ClinVar PMID:25205402
- TLK2 (tousled like kinase 2): IAGP from ClinVar; IAGP from OMIM; IAGP from ClinVar PMID:25741868; 2 more
